# testis hypoplasia

Organism: Mus musculus
Source: Mouse Genome Informatics, Mammalian Phenotype annotations of single-gene genotypes

decrease in the number of normal cells in normal arrangement in the testis, typically resulting in decreased size

Genes whose perturbation gives this phenotype (28):
- Ctcfl (CCCTC-binding factor like): Ctcfl<tm1Vloc>/Ctcfl<tm1Vloc> PMID:20231363
- Ebf2 (early B cell factor 2): Ebf2<tm1Ggc>/Ebf2<tm1Ggc> PMID:12466206
- Kit (Kit proto-oncogene receptor tyrosine kinase): Kit<tm1Hntr>/Kit<tm1Hntr> PMID:10655061
- Ncoa1 (nuclear receptor coactivator 1): Ncoa1<tm1.1Hkaw>/Ncoa1<tm1.1Hkaw> PMID:15312245
- Psmc3ip (proteasome (prosome, macropain) 26S subunit, ATPase 3, interacting protein): Psmc3ip<tm1Rdco>/Psmc3ip<tm1Rdco> PMID:14667414
- Tsx (testis specific X-linked gene): Tsx<tm1.2Jtl>/Y PMID:21912526
- Meiosin (meiosis initiator): Meiosin<em1Keish>/Meiosin<em1Keish> PMID:32032549
- Lhcgr (luteinizing hormone/choriogonadotropin receptor): Lhcgr<tm1Zmlei>/Lhcgr<tm1Zmlei> PMID:11145749
- Utp14b (UTP14B small subunit processome component): Utp14b<jsd>/Utp14b<jsd> PMID:3401545
- smk: smk/smk
- Cep63 (centrosomal protein 63): Cep63<Gt(EUCE0251h11)Hmgu>/Cep63<Gt(EUCE0251h11)Hmgu> PMID:26158450
- Eif2s3y (eukaryotic translation initiation factor 2, subunit 3, structural gene Y-linked): X/Eif2s3y<em2Asah> PMID:25579647; X/Eif2s3y<em#Asah> PMID:25579647
- Sh2b1 (SH2B adaptor protein 1): Sh2b1<tm1Ayos>/Sh2b1<tm1Ayos> PMID:11940664
- Oca2 (oculocutaneous albinism II): Oca2<p-6H>/Oca2<p-6H> PMID:5565073; Oca2<p-25H>/Oca2<p-25H> PMID:5565073
- Rpl10l (ribosomal protein L10-like): Rpl10l<em1Qsh>/Rpl10l<em1Qsh> PMID:28502657; Rpl10l<em2Qsh>/Rpl10l<em2Qsh> PMID:28502657
- Trp53 (transformation related protein 53): Trp53<tm1Ldo>/Trp53<+> PMID:11780111
- Nek1 (NIMA (never in mitosis gene a)-related expressed kinase 1): Nek1<kat-2J>/Nek1<kat-2J> PMID:10589692
- Tgfb2 (transforming growth factor, beta 2): Tgfb2<tm1Doe>/Tgfb2<tm1Doe> PMID:9217007
- Fance (Fanconi anemia, complementation group E): Fance<Tg(Tyr)2364E-2a2Ove>/Fance<Tg(Tyr)2364E-2a2Ove> PMID:27486799
- Hfm1 (helicase for meiosis 1): Hfm1<Gt(OST347241)Lex>/Hfm1<Gt(OST347241)Lex> PMID:23555294
- Wwox (WW domain-containing oxidoreductase): Wwox<tm1Ria>/Wwox<tm1Ria> PMID:18974271
- Slc4a2 (solute carrier family 4 (anion exchanger), member 2): Slc4a2<tm1Jmed>/Slc4a2<tm1Jmed> PMID:14673081
- Chd7 (chromodomain helicase DNA binding protein 7): Chd7<Whi>/Chd7<+> PMID:19809474
- Dmrtc2 (doublesex and mab-3 related transcription factor like family C2): Dmrtc2<tm1(cre)Knis>/Dmrtc2<tm1(cre)Knis> PMID:17098235
- Brip1 (BRCA1 interacting protein C-terminal helicase 1): Brip1<Gt(RRI409)Byg>/Brip1<Gt(RRI409)Byg> PMID:26490168
- Pum1 (pumilio RNA-binding family member 1): Pum1<tm1.2Hfl>/Pum1<tm1.2Hfl> PMID:22342750
- Fgf9 (fibroblast growth factor 9): Fgf9<tm1Dor>/Fgf9<tm1Dor> PMID:11290325
- Lrat (lecithin-retinol acyltransferase (phosphatidylcholine-retinol-O-acyltransferase)): Lrat<tm1Log>/Lrat<tm1Log> PMID:16174770

Identifier: MP:0001940
Synonyms: hypoplastic testes; testes hypoplasia; testicle hypoplasia; testicular hypoplasia
Parent terms: is a small testis
